GO term: bundle of His cell action potential
Species: Macaca mulatta
Database: Gene Ontology annotations
Description: An action potential that occurs in a bundle of His cell.
Identifier: GO:0086043
Synonyms: bundle of His cardiac muscle cell action potential
Parent terms: is a cardiac muscle cell action potential; part of bundle of His cell to Purkinje myocyte signaling
Child terms with annotated genes: membrane depolarization during bundle of His cell action potential (3); membrane repolarization during bundle of His cell action potential (1)
Aspect: biological process
Evidence codes: IEA electronic annotation

Genes annotated directly: involved in, IEA (4):
- SCN10A (sodium voltage-gated channel alpha subunit 10)
- SCN5A (sodium voltage-gated channel alpha subunit 5)
- SCN8A (sodium voltage-gated channel alpha subunit 8)
- SCN9A (sodium voltage-gated channel alpha subunit 9)

Further genes annotated to more specific terms (3):
- CACNA2D1 (calcium voltage-gated channel auxiliary subunit alpha2delta 1)
- KCNA5 (potassium voltage-gated channel subfamily A member 5)
- TRPM4 (transient receptor potential cation channel subfamily M member 4)
